Organism: Homo sapiens
Source: Enrichr library Rare Diseases GeneRIF Gene Lists
Set type: genes associated with a disease
Resource: https://www.ncbi.nlm.nih.gov/gene/about-generif

Genes (27):
- ABCB7 (ATP binding cassette subfamily B member 7)
- AP1S1 (adaptor related protein complex 1 subunit sigma 1)
- APP (amyloid beta precursor protein)
- ATOX1 (antioxidant 1 copper chaperone)
- ATP7A (ATPase copper transporting alpha)
- ATP7B (ATPase copper transporting beta)
- CLU (clusterin)
- COMMD1 (copper metabolism domain containing 1)
- ECHS1 (enoyl-CoA hydratase, short chain 1)
- FKBP4 (FKBP prolyl isomerase 4)
- HLA-A (major histocompatibility complex, class I, A)
- HLA-DQB1 (major histocompatibility complex, class II, DQ beta 1)
- HLA-DRB1 (major histocompatibility complex, class II, DR beta 1)
- KCNQ2 (potassium voltage-gated channel subfamily Q member 2)
- MTF1 (metal regulatory transcription factor 1)
- PCDH19 (protocadherin 19)
- PRNP (prion protein (Kanno blood group))
- SCN1A (sodium voltage-gated channel alpha subunit 1)
- SCN2A (sodium voltage-gated channel alpha subunit 2)
- SCN8A (sodium voltage-gated channel alpha subunit 8)
- SLC31A1 (solute carrier family 31 member 1)
- SLC33A1 (solute carrier family 33 member 1)
- SLC9A6 (solute carrier family 9 member A6)
- SNX27 (sorting nexin 27)
- SP1 (Sp1 transcription factor)
- STXBP1 (syntaxin binding protein 1)
- VCP (valosin containing protein)

Set: Menkes disease
